# osmoregulated periplasmic glucan biosynthetic process

Organism: Pseudomonas aeruginosa PAO1
Source: Gene Ontology annotations
Aspect: biological process
Evidence codes: IBA biological aspect of ancestor

The chemical reactions and pathways resulting in the formation of osmoregulated periplasmic glucan.

Genes annotated directly (1):
- mdoH (glucosyltransferase MdoH): involved in, IBA

Identifier: GO:1900727
Synonyms: osmoregulated periplasmic glucan anabolism; osmoregulated periplasmic glucan biosynthesis; osmoregulated periplasmic glucan formation; osmoregulated periplasmic glucan synthesis
Parent terms: is a glucan biosynthetic process
